# MP:0004181 abnormal carotid artery morphology

Organism: Mus musculus
Source: Enrichr library MGI Mammalian Phenotype 2017
Set type: genes associated with a phenotype

Genes (10):
Edn1, Efemp2, Eng, Enpp1, F2r, Foxm1, Sema3c, Shc1, Tdg, Vegfa
